ABC-type bile acid transporter activity
Homo sapiens, Gene Ontology annotations

Enables the transfer of a solute or solutes from one side of a membrane to the other according to the reaction: cholate(in) + ATP + H2O = cholate(out) + ADP + phosphate + H+.

Identifier: GO:0015432
Parent terms: is a bile acid transmembrane transporter activity; is a ATPase-coupled carboxylic acid transmembrane transporter activity; is a ATPase-coupled lipid transmembrane transporter activity; is a ABC-type transporter activity
Aspect: molecular function
Evidence codes: EXP inferred from experiment; IBA biological aspect of ancestor; IDA direct assay; IEA electronic annotation; IMP mutant phenotype; ISS sequence or structural similarity; TAS traceable author statement

Genes annotated directly (4):
- ABCB11 (ATP binding cassette subfamily B member 11): enables, IMP PMID:15791618; IMP PMID:15901796; EXP PMID:16332456; IDA PMID:18985798; 5 more
- ABCC11 (ATP binding cassette subfamily C member 11): enables, IDA PMID:15537867
- ABCC3 (ATP binding cassette subfamily C member 3): enables, TAS; ISS
- ABCC4 (ATP binding cassette subfamily C member 4 (PEL blood group)): enables, IMP PMID:16282361
